Organism: Homo sapiens
Source: DSigDB
Evidence: approved drug, PubChem bioassay activity

Targets (7):
- AR (androgen receptor): Ratio Potency (uM) 26.8325 uM
- ESR1 (estrogen receptor 1): Potency 4.2163 uM; ER Potency (uM) 5.5157 uM
- GMNN (geminin DNA replication inhibitor): Potency 26.6086 uM
- HSPB1 (heat shock protein family B (small) member 1): Ratio Potency (uM) 23.7083 uM
- RARA (retinoic acid receptor alpha)
- RXRG (retinoid X receptor gamma)
- TP53 (tumor protein p53): Potency 21.1317 uM

Compound: etretinate
